alopecia areata
Danio rerio, Alliance of Genome Resources disease annotations

An autoimmune disease resulting in the loss of hair on the scalp and elsewhere on the body initially causing bald spots.

Identifier: DOID:986
Synonyms: alopecia circumscripta; circumscribed alopecia
Parent terms: is a autoimmune disease of skin and connective tissue; is a alopecia
Evidence codes: IEA electronic annotation

Associated genes (25):
- cd28 (CD28 molecule): implicated via orthology, IEA based on CTLA4 (Hsa)
- dnmt1 (DNA methyltransferase 1): marker via orthology, IEA based on DNMT1 (Hsa)
- ehmt2 (euchromatic histone lysine methyltransferase 2): marker via orthology, IEA based on EHMT2 (Hsa)
- hdac1 (histone deacetylase 1): marker via orthology, IEA based on HDAC1 (Hsa)
- hdac7a (histone deacetylase 7a): marker via orthology, IEA based on HDAC7 (Hsa)
- hdac7b (histone deacetylase 7b): marker via orthology, IEA based on HDAC7 (Hsa)
- il1fma (interleukin-1 family member A): implicated via orthology, IEA based on IL1RN (Hsa)
- kdm1a (lysine demethylase 1a): marker via orthology, IEA based on KDM1A (Hsa)
- kdm4aa (lysine demethylase 4A a): marker via orthology, IEA based on KDM4A (Hsa)
- kdm4ab (lysine demethylase 4A b): marker via orthology, IEA based on KDM4A (Hsa)
- kdm4b (lysine demethylase 4B): marker via orthology, IEA based on KDM4B (Hsa)
- kdm4c (lysine demethylase 4C): marker via orthology, IEA based on KDM4C (Hsa)
- kdm5a (lysine demethylase 5A): marker via orthology, IEA based on KDM5A (Hsa)
- mhc2d8.45b1 (major histocompatibility complex class II d8.45b1): implicated via orthology, IEA based on HLA-DQB1 (Hsa)
- mhc2daa (major histocompatibility complex class II DAA gene): implicated via orthology, IEA based on HLA-DQA1 (Hsa)
- mhc2dab (major histocompatibility complex class II DAB gene): implicated via orthology, IEA based on HLA-DQB1 (Hsa)
- mhc2dbb (major histocompatibility complex class II DBB gene): implicated via orthology, IEA based on HLA-DQB1 (Hsa)
- mhc2dcb (major histocompatibility complex class II DCB gene): implicated via orthology, IEA based on HLA-DQB1 (Hsa)
- mhc2dga (major histocompatibility complex class II DGA gene): implicated via orthology, IEA based on HLA-DQA1 (Hsa)
- mhc2dgb (major histocompatibility complex class II DGB gene): implicated via orthology, IEA based on HLA-DQB1 (Hsa)
- mxa (myxovirus (influenza) resistance A): implicated via orthology, IEA based on MX1 (Hsa)
- mxb (myxovirus (influenza) resistance B): implicated via orthology, IEA based on MX1 (Hsa)
- ptpn22 (protein tyrosine phosphatase non-receptor type 22): implicated via orthology, IEA based on PTPN22 (Hsa)
- si:busm1-194e12.8 (si:busm1-194e12.8): implicated via orthology, IEA based on HLA-DQA1 (Hsa)
- zgc:123107 (zgc:123107): implicated via orthology, IEA based on HLA-DQA1 (Hsa)
